# EBF2 (EBF transcription factor 2)

Organism: Homo sapiens
Source: ChEA3 tissue library, retina
Content: genes co-expressed with the factor in samples of this tissue

Co-expressed genes (300):
P2RY13, FAM9A, ADAM7, TPO, SLITRK3, FASLG, CTD-2522B17.8, AC005176.2, YWHAQP5, ASB15, TNFRSF13B, SERPINA13P, RP11-684B20.1, C6, CEACAM20, NEFMP1, MTND2P8, OR51P1P, CTLA4, HMGB1P17, MTCO1P7, RP11-147I3.1, OR51Q1, FAM166AP6, CA6,
MTND2P25, RP11-65B23.3, EIF3EP2, GRM2, FAM124B, MTND1P26, KRTAP5-11, INTS4P1, MTND5P8, VN1R33P, RP5-926E3.1, MTND1P8, RP11-97C18.1, LY6G5C, MTATP6P22, TOPAZ1, MTND1P22, NF1P9, KRT28, AC083899.1, FLT4, XKR4, SHE, MYRFL, PAX1,
OR11H12, MTND4P25, DEFB128, CFHR3, HNRNPA3P1, KIR2DS5, SCGB2B2, MMAA, MTND5P14, MTND4LP24, PRRG3, CDHR3, OR10T1P, MTCYBP22, SPATA21, AP000705.8, CTD-2325A15.3, AC016712.1, AC068279.3, PKHD1L1, MTND3P9, SPMIP5, TAF1L, MTND6P7, FER1L6,
FAM153B, SLCO4C1, TRIM77, RP11-208P4.1, ADCY4, MTND5P28, TYROBP, RP11-44M6.3, C12orf56, NHSL2, IQCJ, OR4F13P, NOS3, ADRA1A, SNX29P2, C4BPA, PDE3B, OR2T34, TASL, ACTG1P17, TRBV7-1, ARL17A, OR6M1, DNAJB7, AC093166.3,
MTATP8P1, LRRD1, SYCP1, OR1J4, ZNF90P3, LRTM3, CLUHP4, SLC5A1, MS4A8, HLA-DPA1, MTATP6P19, SLC9B1P3, ANKRD66, ARHGAP42P4, RP11-91J3.1, GPR4, KRTAP21-1, ERVV-2, C1orf167, SLC25A51P3, OR11K1P, RP11-810K23.10, RP11-451G4.2, MMP26, SLC5A8,
ADAM29, RERGL, OR4C1P, LILRA6, PATL2, SIGLEC10, MEFV, DUX4, AC091493.1, MUCL3, BAGE2, GUSBP5, EPB41L4A, UGT2B15, RP11-353N4.5, ERG, ATP13A5, PLEKHA8P1, ANKRD20A3P, MCTP2, RP11-693N9.2, FAM180B, RGSL1, DRC7, TMPRSS11BNL,
TAL1, CCNYL2, OR6C64P, RFX4, SLC2A14, GRAP2, TRIM66, NLRP11, PON3, AC073072.6, OR11A1, ZNF667, WDR87, C10orf53, PLIN5, SCML4, OR4H6P, ITGAD, KCNE1, RGS13, PRUNE1P1, PXYLP1, ITIH6, IL2RG, CDK4P1,
MTCO2P12, AP006285.1, AP006285.2, CFP, OCM2, ZP3RP, CTD-2613O8.1, ZCCHC4, ODAD2, MTATP6P4, RP3-499B10.3, SPDYE22P, KRT42P, FBXO40, MMRN1, FCN1, MGAT4C, ANKS4B, FPGT-TNNI3K, ZSWIM1, AL049794.1, CCT6B, ANKRD20A4P, FADS6, RPL21P135,
SIGLECL1, ACKR2, GLRA3, R3HDM2P2, LECT2, OR1AB1P, AC013399.3, COL6A4P1, ARHGAP30, RP11-44F14.1, RP11-492D6.3, MIXL1, NUCLEOLINP2, SIRPB2, GTSF1, HAMP, ANKRD20A5P, RP11-64D22.1, PDLIM1P3, USP17L9P, ANKEF1, SLC36A2, NBEAP1, TMEM52B, MTND4P34,
CYP27C1, HAP1, OR51F3P, UGT1A1, LRRC25, SLC44A3-AS1, SLC17A4, MTND1P3, KCNK10, LRRC72, ZNF665, BTNL9, AXDND1, ADH4, CCDC162P, SCUBE2, MTND2P6, ZNF169, RP11-2I17.1, RP11-74M13.4, INSL6, C1orf54, MTCO3P12, RP11-813B8.1, CACNA1A,
CREG2, BTNL8, TNFRSF13C, MARK2P4, GALNTL6, MRPS17P1, KLRK1, FAM221A, SPATA17, PAX5, ZNF345, RP11-12A20.7, WFDC11, FRG2, ATP5MGL, HLA-DQB1, IL36B, HLA-DRA, UBTFL11, SLC28A2, ERICH3, CCL3, IFI27, BEST3, CLEC14A,
CTD-2542C24.14, GABRA2, SGSM1, SPC25, RP11-1081M5.3, MTND6P22, PDE11A, SIRPG, RP11-58E21.1, OR52E8, RP11-385D13.1, CIBAR1P2, MTRNR2L7, BP-21201H5.1, AKR1B10P2, PRKCH, ITPRID1, DNAJB8, AOC1, FAM110D, HAL, ACSM2B, RP11-629F19.1, ZBTB8A, MCM9
